negative regulation of tRNA processing
Homo sapiens, Gene Ontology annotations

Any process that stops, prevents, or reduces the frequency, rate or extent of tRNA processing.

Identifier: GO:2000236
Synonyms: negative regulation of tRNA maturation
Parent terms: is a negative regulation of gene expression; is a negative regulation of tRNA metabolic process; is a regulation of tRNA processing
Regulates: negatively regulates tRNA processing
Aspect: biological process
Evidence codes: IMP mutant phenotype

Genes annotated directly (1):
- ANGEL2 (angel homolog 2): involved in, IMP PMID:32732418
